Organism: Homo sapiens
Source: ChEA3 tissue library, retina
Content: genes co-expressed with the factor in samples of this tissue

Co-expressed genes (300):
PLEKHN1 VAMP5 NIBAN2 MLPH ANXA2 IFNWP19 FHL2 TWIST1 PCED1B CFL1 RIN1 PPP1R14B IGFBP6 MT1E CD151 FOSL1 S100A16 CKLF-CMTM1 ARPC1B S100A3 GNAI2 TAGLN2 IKBKE REXO2 WBP1LP2
PLIN3 EMP3 ANXA1 ARHGEF1 ARAP3 YY2 AXL IFNE STK17A FLOT1 CITED2 FADD FOXM1 HDAC7 TOMM34 RP11-5A19.5 TWIST2 MSN C12orf75 NMI UBA7 NMT2 UCN2 MYOF BMAL2
FHOD1 CALHM2 TNFRSF1A HYI AC098614.2 CLCF1 NKX2-5 TXNRD1 CDH13 CBR3 TNS2 ANO10 RAB35 ADAMTSL1 SZRD1 STEAP1 VEGFC LMNA TAX1BP3 PYROXD2 FRMD6 LGALS1 TOR4A TNFRSF12A BAX
LRRC8E QSOX1 ANTXR2 ERLIN1 ELK3 CTTN NRGN SRPX KLF2 MAP7D3 ARHGAP18 NR2F2 GPR176 CMTM7 EVA1A PPM1F FLNA CD58 DRAP1 CD59 PARVA ARPC5 SDC1 RECQL PLK2
GLIPR1 VIM MTMR11 TUBB6 AVEN STARD13 PAPSS2 AC093616.4 ARPC4 CAPN2 AP1S1 NHERF2 FAH TFDP1 NQO1 IKBKGP1 GJD3 LZTS2 PNPLA2 NPM1P9 RHBDF1 PRSS23 GSTO1 CSF1 NUTF2
CFAP45 MSRB3 CCDC71L POGLUT3 TMEM43 CDC42EP3 CPOX SLC2A4RG CYFIP1 DCBLD1 DECR2 GBP3 IKBIP WNK4 LMO7 TK1 RARG CDKN2A FOXD1 AC243687.1 THOC6 TRIOBP PHLDA2 CCDC9B CREB3L2
RPS9P1 RASA3 TMEM71 CORO1C FBXL8 GSDME DTYMK PML CLMP TLR4 PARP4 PLCB3 RAP1B NMU AJUBA SLC26A4 TGFB1I1 ATP8B1 KCNJ5-AS1 NACC1 FXYD5 GS1-393G12.13 ITPKA CCDC102A IRX3
BUB3 TPM4 BAG3 NRP1 SH3RF1 KIF20A CPNE7 CTXN1 PDLIM7 GLTP PLS3 HMGA1 ILK KCTD10 C11orf68 RAB10 SH3BP4 SERPINB8 RAB43 IRAK1 TXN STEAP3 FHL3 NAT1 ACTR3
ACTN4 RP11-1070B7.2 NKX3-2 TRIM21 CEP55 SYPL1 FOXA1 TRIM14 PAWR MT2A ARTN CATSPER1 TM4SF1 GLRX3 ADAT3 STING1 TMEM44 INHBA TLN1 EVA1B RWDD2B CCBE1 ULBP2 CKAP4 GINS4
CAMK1 RUNX2 EIF2AK4 KCNN4 PPP1R18 TACC3 UBE2I CLIC1 POLR2L PROCR PABPC4 RP11-598D12.4 GNG10 EHBP1L1 DLC1 ARPC2 ARPC3 PSMD4P1 STC2 RAB27B TMEM171 ACOT9 PLK1 RP1-199J3.5 RPL29P19
SFRP1 MAPK12 NANS RHOA EIF5A CCDC190 TNIP2 VPS26A DOK1 STBD1 STEAP1B AOX1 KCNIP3 FAM86DP CTC-281F24.5 PALM2AKAP2 VCL RPS6KA4 TRAM2 PTBP1 ADK FMNL1 ALG1L6P GLIS1 HTR7P1
RP11-196G11.1 CCM2 MARCHF4 PLAUR SAE1 UGCG MYLK2 FAM114A1 SYDE1 PDCD1LG2 RPS27L EHD2 PPP4C TMEM256-PLSCR3 HERC4 MBNL1 CAVIN1 LIME1 FMNL3 VASP LRRFIP1 MRPL51 ELMO3 WNT5B IKBKG

Transcription factor: STAT6 (signal transducer and activator of transcription 6)
